# Inflammatory bowel disease and other gastroenteritis and colitis

Organism: Homo sapiens
Source: Enrichr library PheWeb 2019
Set type: genes mapped to variants associated with a trait
Resource: http://pheweb.sph.umich.edu/

Genes (28):
- NKD1 (NKD inhibitor of Wnt signaling pathway 1)
- MAN1A1 (mannosidase alpha class 1A member 1)
- CAV2 (caveolin 2)
- KPNA3 (karyopherin subunit alpha 3)
- FOXP1 (forkhead box P1)
- RBMS3 (RNA binding motif single stranded interacting protein 3)
- TES (testin LIM domain protein)
- PIK3C3 (phosphatidylinositol 3-kinase catalytic subunit type 3)
- PIAS1 (protein inhibitor of activated STAT 1)
- TMEM38B (transmembrane protein 38B)
- TBC1D16 (TBC1 domain family member 16)
- PGRMC2 (progesterone receptor membrane component 2)
- SPRYD7 (SPRY domain containing 7)
- SMOC1 (SPARC related modular calcium binding 1)
- POLR1E (RNA polymerase I subunit E)
- GALNTL6 (polypeptide N-acetylgalactosaminyltransferase like 6)
- CIRBP (cold inducible RNA binding protein)
- IL10 (interleukin 10)
- PLS3 (plastin 3)
- POU3F1 (POU class 3 homeobox 1)
- MME (membrane metalloendopeptidase)
- FAM3B (FAM3 metabolism regulating signaling molecule B)
- LUZP4 (leucine zipper protein 4)
- NOD2 (nucleotide binding oligomerization domain containing 2)
- CYTH1 (cytohesin 1)
- LINC01548 (long independently transcribed non-coding RNA 1548)
- TFEC (transcription factor EC)
- ADARB2 (adenosine deaminase RNA specific B2 (inactive))
